Organism: Arabidopsis thaliana
Source: Plant Cistrome DAP-seq (O'Malley et al. 2016)
Assay: DAP-seq on PCR-amplified, unmethylated leaf genomic DNA
Peaks: 2482
Target rule: peak summit from 1,000 bp upstream to 200 bp downstream of the gene start

Genes with a peak near their start (904):
AT2G24410, AT1G72170, AT5G67020, BETA-UP, AT1G77550, XTH24, AT3G08630, NAP7, AT5G22140, GAD2, AT1G20290, AT5G18180, AT3G10680, PYL13, AT2G39020, PTR1, PERK3, AT1G12030, AT3G01820, PSBP-2, PP2-B11, GLT1, SKdZeta, MAPKKK18, AT2G28460,
LEW3, AT1G18270, AT3G52860, AT1G04930, SYNC1, AT1G11930, AT1G06840, LRX3, CPNIFS, AT3G02930, AGO2, BPS2, AT2G47960, AT1G29290, AT2G18900, AT2G15580, SK21, AT3G01060, SUVR4, AT1G27135, EIP9, AT1G52320, AT1G05136, MBD4, AT1G80060,
AT3G28330, AT5G65440, AGP23, AT4G01400, CXIP4, LFR, AT4G07950, NTMC2T5.1, AT2G33180, ENODL7, AT5G24460, XIA, emb1796, AT1G47271, 2-Cys Prx B, UPL1, AT1G76840, WRKY35, PHOT2, AT4G20760, AT3G60200, AT2G19630, AT4G28010, ATRER1C1, LST8-1,
AT3G26700, RECA1, ATCHX8, AT3G54510, SARA1A, GRIK2, CSD2, AT2G43780, AT1G71280, ATZW10, PRA1.B1, AT5G19900, AT4G34290, AT1G65080, AT2G37980, RIE1, AT5G19960, MTO2, AT5G26840, AT3G09410, ALKBH2, AT1G32172, ERF71, LBD11, AT1G04590,
AT3G52260, AT3G61010, AT5G43245, ASA2, AT5G10700, AT5G58990, AT3G52960, XT1, OFP12, CKX7, ZFHD1, AT1G55880, AT5G57410, AT5G64090, AT5G44540, AT5G02640, LACS6, UMAMIT2, TOC159, AT3G62710, AT1G72530, AT1G15810, AT3G09060, AT4G13500, PYL7,
AT5G21020, AT3G01630, AT4G03950, AT2G48030, AT5G26890, AT3G03160, PIPK11, AT3G11150, AT3G25580, ELF7, AT1G71180, AT5G45700, AT4G24175, AT3G54630, AGO3, AT2G33845, AT3G61825, AT2G38100, AT4G25410, AT5G15060, AT3G01520, NF-YC7, AT1G34630, AT5G16375, DRT102,
RSW10, AT1G27590, ATXR2, AT1G26100, AT4G38560, AT3G45740, AT1G16310, NTRA, AT3G47830, SMT3, AT1G02540, AT5G14011, AT3G52105, AT1G70650, AT1G77570, VAR3, AT3G60980, AT3G08640, AT5G14050, DEAR3, AT2G30560, RAP2.11, AT1G13820, AT2G02410, AT5G60548,
B73, AT5G60840, AT5G05450, MRPL11, AT1G01453, AT5G02960, EXO84B, NTT, ISPF, AT2G41760, AT2G37000, STY8, AT1G02410, AT3G28200, AT1G34150, AT2G31018, AT1G15900, AT2G34970, SNRK2.1, SQE2, AT1G19490, WEE1, AT3G04500, AT1G44960, XXT3,
ORP1A, NBP35, AT1G78990, RBL1, PSB27, LSF1, CDC48C, EIF2, AT1G12500, AT3G27340, AT1G78265, TLP2, DHNAT2, Tic20-I, AT2G23100, AT4G24880, AT4G21820, ASA1, AT4G34265, AT1G02550, AT1G65240, TIL1, TT5, SKS1, AT4G38092,
LPA3, ZAT7, AT3G02740, AT1G63980, AT4G02370, AT5G10340, AT3G21215, AT1G80325, AT1G67470, SULA, GLDH, AGP11, MIR777, AT5G28615, PUM13, AT1G27880, AT2G13440, AT2G01023, AKINBETA1, PP2-B1, AT1G73050, LSP1, AT5G08720, MAK10, ENODL18,
AT3G63400, PME2, EPS1, FRL2, PERK14, AT4G38670, AT3G42660, AT4G01410, LBD4, ABO5, AT2G11005, AT3G10526, GEM, AT3G24510, AT5G11310, ASG3, AT4G01040, MIF3, AT5G03660, AT3G44950, KRP2, AT5G13340, AMP1, AT3G09630, AAE5,
AT2G01010, AT2G40765, AT2G48080, AT3G15780, AT1G58150, TERT, SUS2, AT4G00895, AT3G01620, RLK902, AT4G20080, AT1G74330, AT3G04890, AT5G27370, AT1G08280, AT1G48750, LSU1, AT3G01705, AT5G28040, PHB4, ATPC2, AT5G25070, AT1G20100, PHT3;1, AT4G11870,
AT2G43460, ENODL19, PRMT3, SDH2-1, AT5G55580, AT1G73110, TOM22-V, EMB2421, PP2-B10, AT1G80750, BRCC36A, ENODL16, AT2G33550, AT5G19025, AT5G59060, FLU, PTP1, AT2G16510, AT1G54215, AT5G27400, AT5G44450, RAP2.9, AT5G26180, NDL1, AT1G51550,
AT2G46915, SYN1, AT4G16748, ATPUP13, AT4G04925, PSAH-1, AT5G09655, AT3G52130, AT1G02965, AT4G16915, AT1G33110, UGE2, AT3G07310, ABCG31, AT3G56120, AT1G01910, AT5G14860, AT2G47530, AT2G35580, LSU3, TRM10, AT3G58610, AT3G15590, AT5G04160, AT3G27330,
FD1, RIN1, AT2G04090, AT5G65615, AT5G65445, RFNR1, AT2G02370, emb2737, AT4G38552, AT2G44255, AT2G01020, HMA5, PHB3, emb1473, AT5G06280, AT3G14120, AT5G48590, AT5G49138, AT1G51580, AT4G33940, AT1G51370, TOM40, EXPA11, SRS2, AT1G71850,
AT3G05937, ABCB12, AT3G18310, EXL2, TRXF1, AT1G51570, PDE331, AT3G01210, SAMBA, RSR4, AT3G44140, AT5G53440, AT1G65070, AT1G79915, AT2G36950, HXK2, TRM25, AT1G19960, ABCB29, DER2.1, AT5G60460, EYE, AT5G27980, BSK1, AT2G21690,
AT3G26130, AT1G20310, AT3G55580, AT3G22980, AT5G47690, Phox4, AT4G33930, NQR, AT5G67170, AT2G23110, SIGF, AT1G04445, AT2G21700, AT4G16215, AT1G14780, AT3G45880, AT1G11640, AT2G08986, ABI5, AT5G41940, AT5G55060, AT5G16860, PRF5, AT1G76740, UDG4,
AT3G12260, AT1G62422, AT1G13610, CalS7, AT5G27990, AT5G53850, AT3G01720, SCC3, AT1G56060, AT3G45770, AT2G41905, XXT4, AT2G36026, AT2G32600, AT5G55600, AT3G11591, AT5G65180, RPE, AMT1;3, AGL93, AT2G06667, AT3G48800, AT4G28990, AT3G21755, KCS11,
AT3G41761, SPPL5, ASHR2, AT1G10980, AT1G55000, AT4G05370, AT1G14345, AT1G56180, AT3G58600, PDS1, AT4G34310, AT3G03150, AT2G20360, LUL4, AT3G50140, AT2G24060, AT1G08270, AT1G68500, AT1G33250, PP2-A1, ERF9, VPS35C, ATH9, CINV1, E1 ALPHA,
EDA9, UCC3, AT1G34315, GAPCP-2, AT2G32415, AT4G16900, CUE1, RHB1A, SR34b, AT3G50270, AT1G03280, AT1G68200, PCN, AT5G19050, AT4G26310, SKOR, CNGC18, AT1G77480, AT4G02820, AT1G18280, AAE14, AT5G64320, HVA22K, AT1G11940, AT4G08580,
HSF1, AT3G41768, PIN1, AT4G39240, AT5G63690, AT1G22410, AT4G23330, AT1G73320, OEP6, AT1G11540, EMB2369, AT1G49680, PRR7, TAF15b, AT4G25070, AT5G14440, SP1L4, AT2G38330, TIM9, ACR11, PRA1.E, AT1G78910, PCFS4, AT1G23300, AT4G25386,
AGT2, AMT1;1, WIN1, AT1G23750, AT4G32250, AT5G16235, AT5G24500, AT5G20890, NRT1.1, XID, MED6, AT3G02645, FKBP15-2, AT1G48210, AT3G48620, AT2G41120, SPPL4, AT3G58660, EMB2771, AT5G49690, ENODL17, TMM, AT1G13380, NTRC, AT4G29310,
AT1G02060, AT3G61560, CIPK18, AT3G11160, AT5G66440, AT3G26720, AT3G03920, AT1G72160, PAP23, FTRA1, AT3G58140, HKL3, AT5G14850, AT2G35900, LSU2, RPSAb, AT5G58210, AT3G23940, TAPX, AT5G62200, AT3G03180, CCS, AT1G01870, AT1G53785, AT1G65230,
MEE48, AT4G14100, AT1G44224, AT5G49700, RHA3A, COL5, AT5G02815, AT1G53325, AT1G74929, AT5G17070, AT5G01910, AT1G56540, AT5G05240, IMD3, AT5G06210, AT1G53780, AT1G27050, AT4G02760, OTP43, AT5G61412, AT2G34530, AT1G80470, U11/U12-31K, AT4G05090, AT3G43583,
GRF8, AT2G28990, AT1G15825, AT1G48200, ABCB20, AT2G47380, FHY1, MSH7, AT3G58020, AT5G62650, TAR1, AT5G62370, ERF11, EMB3143, AT3G23460, AT2G02061, GEK1, AT2G17850, AT2G36130, E2F3, AT5G06700, AT5G62080, AT1G07500, AT1G13390, AT3G27420,
AT2G20100, AT1G47497, DEAR2, AT1G78995, FRI, AT5G13350, AT5G24000, AT1G71290, STN8, AT1G08710, AT5G14720, AT3G48810, AT2G41130, AT4G38120, CIPK7, IMS1, PSAD-2, KRP6, AT3G06142, AT2G01480, AT3G01830, AT1G75000, AT5G11230, AT1G05080, AT3G07910,
OSM34, AT5G59770, AT5G01881, AT2G35920, PEX13, AT5G67010, AT3G05570, SDH2-2, AT1G19020, AT3G09430, MBF1C, AT5G05480, KDTA, AT3G29300, GH3.1, ARP6, AT2G31410, GPP1, AT3G55690, AT3G28950, AT5G51440, AT3G13740, AT2G46308, AT5G54870, AT4G38090,
AT3G41762, NFU2, AT3G58795, CKX3, AT2G43140, AT1G14810, AT5G59070, AT1G11630, AT3G02430, AT5G43960, AT5G61490, AT4G21065, AT3G15200, AHG2, FAS2, SIRANBP, AVA-P4, AT2G20920, BGLU47, AT1G02110, HRD, AT3G05620, NPX1, MSL6, AT5G10710,
GSTF10, GIK, PDIL5-1, AFH14, AT5G21105, AT5G58480, AT3G60410, AT5G55855, ATARD2, AT5G01880, AT3G52610, AT5G09560, AT5G25800, PDV1, CRK24, AT4G00893, AT3G58980, AT2G41225, AT1G16290, IMD1, AT1G76270, ADSS, EXP3, AT2G25760, MED22B,
AT5G50780, AT4G13010, AT5G20580, AT4G11790, PEP, AT3G55680, AT1G55890, FOLT1, FHIT, AT1G27090, AT3G02080, WRKY7, SECE1, AT2G46490, AT1G05380, AT5G67411, AT1G02960, AT1G72790, AT5G45200, BGLU46, AT5G38370, AT5G58980, DIN11, ROS3, AT1G48570,
AT3G18190, AT4G15030, AT2G30985, AT2G22270, AT2G02400, KAT3, AT1G52750, AT2G23390, AT1G65950, AT1G04945, PRMT10, AT4G38030, ADK1, AT3G26147, AT5G27970, DAU2, AT5G64710, AT1G01930, CKB1, PP2-A15, AT1G01920, AT4G01328, HPL1, AT5G40500, AT1G27060,
AT5G27390, AT1G18680, AT5G07140, AT2G25800, AT2G21290, AT5G07135, CSLB01, NAGS2, SHW1, PME3, AT5G05550, AT5G16340, RAPTOR1, AT5G56670, AT5G28750, AT4G28005, AT5G42635, HAG1, AT3G50790, AT1G01940, AT3G27416, AT4G17760, WTF1, LOH1, AT3G59068,
SK13, MGT4, AT3G16300, AT3G04650, AT1G72270, AT2G42650, PFC1, AT5G15070, RAD54, AT5G47030, HA5, FRO3, AT5G05370, PSAD-1, AT3G19630, AT3G52765, AT4G31010, ILP1, AT2G28600, FBA4, AT5G07650, HIT3, AT5G54100, AT5G47090, XCT,
AT5G22150, NTRB, MS5, AT2G23672, AT3G18230, SK20, AT5G42420, BON2, EMB2219, AT1G47900, PPa6, AT5G40645, AT1G74240, AT5G01175, TMN7, ERF10, AT4G13720, AT2G04790, CBSX4, AT1G72340, AT2G40760, AT1G19025, AT3G02420, HP6, AT1G03810,
CPK16, LCBK2, AT5G25080, MKK5, AT2G19572, KT5, AT5G39020, AT3G57700, AT5G19370, AT5G54540, AT1G71370, GSL1, AT1G69587, AT5G38990, CPD, AT3G26610, DI21, ATERDJ3A, SLP1, GlcNAc1pUT1, IAR4, FDM1, AT3G41979, RS2Z32, ATS,
UBP17, AT3G12345, CAT5, ENO1, MIR404, AT5G49555, AT1G02370, AT1G30130, SOS5, AT2G33847, EXO70B2, FLA17, AT2G01021, ATSTE14B, AT3G52470, ORG1, AT5G14450, IMPL1, CRCK2, AT5G22340, ELF9, AT4G28020, AT1G53330, AT5G27410, AT1G23390,
AT1G17970, CLPB3, NOXY38, AT4G03100

Regulon: CRF4 binding targets
Family: AP2EREBP
Product: cytokinin response factor 4
GEO sample: GSM1925066
